altered ubiquitin/proteasome degradation pathway
Rattus norvegicus, Rat Genome Database Pathway Ontology annotations

An ubiquitin/proteasome degradation pathway that deviates from what its normal course should be. Aberrations in the pathway have been implicated in a number of diseases. Examples include certain malignancies, disorders of the immune and inflammatory responses and neurodegeneration.

Identifier: PW:0000294
Parent terms: is a ubiquitin/proteasome degradation pathway; is a altered ubiquitin, ubiquitin-like degradation pathway
Evidence codes: IMP mutant phenotype; ISS sequence or structural similarity

Genes annotated directly (7):
- Snca (synuclein alpha): ISS PMID:14556719
- Uba1y (ubiquitin-activating enzyme, Chr Y): IMP PMID:11020223
- Ube2d2b (ubiquitin-conjugating enzyme E2D 2B): IMP PMID:11020223
- Ube2d3 (ubiquitin-conjugating enzyme E2D 3): IMP PMID:11020223
- Ube2g1 (ubiquitin-conjugating enzyme E2G 1): IMP PMID:11020223
- Ube2i (ubiquitin-conjugating enzyme E2I): IMP PMID:11020223
- Ube2n (ubiquitin-conjugating enzyme E2N): IMP PMID:11020223
